MP_ABNORMAL_PANCREATIC_ACINAR_CELL_ZYMOGEN_GRANULE_MORPHOLOGY
Mus musculus, MSigDB 2026.2.Mm, Mammalian Phenotype Ontology

any structural anomaly of a membrane-bounded, cytoplasmic secretory granule found in pancreatic acinar cells and contains inactive digestive enzyme precursors

Exact source: MP:0009160

Members (16):
- Rph3al (rabphilin 3A-like (without C2 domains))
- Cftr (CF transmembrane conductance regulator)
- Tk1 (thymidine kinase 1)
- Rhbdf1 (rhomboid 5 homolog 1)
- Ppt2 (palmitoyl-protein thioesterase 2)
- Vamp8 (vesicle-associated membrane protein 8)
- Bhlha15 (basic helix-loop-helix family, member a15)
- Neurod1 (neurogenic differentiation 1)
- Serpini2 (serine (or cysteine) peptidase inhibitor, clade I, member 2)
- Sytl1 (synaptotagmin-like 1)
- Atf4 (activating transcription factor 4)
- Sec23b (SEC23 homolog B, COPII coat complex component)
- Aqp12 (aquaporin 12)
- Neurog3 (neurogenin 3)
- Sc5d (sterol-C5-desaturase)
- Gnptab (N-acetylglucosamine-1-phosphate transferase, alpha and beta subunits)
